ZNF582 (zinc finger protein 582)
Homo sapiens, ChEA3, ARCHS4 co-expression library

Content: the 300 genes whose expression follows the factor's most closely across public RNA-seq samples

Co-expressed genes (300):
ZNF549, CNOT6LP1, NRBP1, DNAAF2, ZNF211, ZNF555, NMT2, AASDH, RPSAP22, HCRTR1, WDSUB1, SLC37A3, FAT1P1, TRAV2, CYCSP28, ERLIN1, LUC7L2, METTL21C, AKIP1, TMEM184C, HS2ST1, DNAH17, MRPL11, ATXN7L2, RASA4DP,
EIF5A2P1, HMBOX1, PSPHP1, MYL6P1, TRBV29-1, CAMLG, MRRFP1, DPH5, YIF1A, ARL6IP6, PSPH, COX5A, HACL1, ECHS1, RNFT1, MRPS26, TRBV7-7, UNC50, HGD, RPUSD3, SCFD1, DIMT1, SPDYE18, FAM120A, OCLM,
ZNF83, CCNB1IP1P2, ZNF542P, TUBE1, KLHL15, ACTR3P2, POLR2J, USP33, DNAJC1, ACAT2, RPL15, MRPL21, TSG101, PSMC2, CEBPG, INPPL1, PSMB5, EID3, ZC3H7B, AMBP, C1DP1, RAB4A, HMGB3P15, VBP1, ZNF253,
RPL26P9, TAMM41, HIGD1A, COCH, ZBTB17, CDC42BPB, EBP, UFSP2, PQBP1, PPP1CA, JAGN1, ANAPC13, NDUFAF3, PCNX3, PSMB1, PLCB3, PITPNB, MRFAP1L1, MPRIP, PRR13P1, GET1, TRAPPC2B, PAIP2, NFE2L1, ERGIC1,
AKAP7, PIP4P2, KIF1C, UBE2V2, HDAC2, EIF2B5, RAD23B, INTS1, SUPT6H, UBE2N, BLTP2, ZNF622, SKP1, TTLL1, RPS26P45, SRP9, AKT1, HSD17B10, TNRC18, ARIH2, MAD2L2, DTYMK, ARF4P1, CENPB, ESCO1,
AGK, HNRNPUL2-BSCL2, LASP1, PAFAH1B3, NACC1, ZFAND6, PRPSAP1, PSMA7, DTD1, MINK1, LIPC, ACP1, EIF4G1, U2AF2, SYMPK, ARHGEF11, BRK1, GTF3C6, PSMD14, NUTF2, TRAPPC6A, MPC2, TIMM17B, PPP1R9B, KRTAP5-6,
PRKCSH, ACIN1, RPL21P2, TMEM177, ATXN7L3, RPSAP46, DVL1, IMP3, NIPA2, MRPL55, ORMDL1, NIBAN2, UQCRC1, APOA2, C1D, ILF2, UBE2T, RPL29P3, NCBP2AS2, BCL9L, TM4SF5, RPS6KA4, SUMO1, EIF1B, ITPA,
WBP4, NOL12, CAPNS1, MYL6P3, COMMD3, SLC25A33, PCMT1, CARM1, MRPS7, UPF1, GABARAPL2, SLC2A8, GGACT, THEMIS, MOGS, RBM4B, COG4, TRIM25, ANKRD52, TOMM5, RASSF7, CLUH, LSM1, NCOR2, POLRMTP1,
VDAC3, VAMP7, TMEM147, BCKDHA, PXN, MYH9, CHMP4B, ZMIZ2, ACTN4, MYOF, DAB2IP, ATP5PO, NOP9, YTHDF2, RFC5, ZNF775, FOSL2, ATP1A1, TMEM50B, CDK2AP2, TRAV39, CIC, RBBP4P4, KRCC1, HDGF,
TAOK2, MTX2, DYNC1LI1, SCRIB, RPL30P3, SMAP1, DUSP12, BTF3L4, MAGOHB, KDM2A, MTA2, HDLBP, SMIM20, EHBP1L1, RNF14, CAST, PEX3, MYO1C, DLST, POLR2I, YWHAQ, PIEZO1, MYO18A, CCDC85C, CHD3,
TBCB, IQGAP1, SNRPB, POLR2J2, PRKACA, APEX1, SNRNP40, TXNDC12, SEC16A, SACK1H, RBBP4P1, GNB2, ISCA2, POP7, EPN1, PLXNB2, SP4, TECRP1, PRKRA, CNPY2, ATP6V1G1, SMIM8, ATN1, PSMD10, TBC1D9B,
GANAB, AGAP6, LAMP1, UBTF, DNM2, ZBTB7B, ETFRF1, REXO1, MAP4, FSTL4, PNMA1, ESRRA, POLR2G, HMGN2P34, PRRC2A, ATAT1, ITPR3, TIMM9, PLEC, CNBP, ZBED8L, PET117, TMX2, CNOT12, ZNG1B
